Transcription factor: FOXA2 (forkhead box A2) (part 2 of 5)
Species: Homo sapiens
Database: TFLink, small- and large-scale evidence

Targets, continued:
CTRL, CTSA, CTSB, CTSC, CTSD, CTSE, CTSF, CTSG, CTSH, CTSK, CTSL, CTSO, CTSS, CTSV, CTSW, CTSZ, CTTN, CTTNBP2, CTTNBP2NL, CTU1, CTU2, CTXN1, CTXN2, CTXN3, CTXND1,
CTXND2, CUBN, CUEDC1, CUEDC2, CUL1, CUL2, CUL3, CUL4A, CUL4B, CUL5, CUL7, CUL9, CUTA, CUTC, CUX1, CUX2, CUZD1, CWC15, CWC22, CWC25, CWC27, CWF19L1, CWF19L2, CWH43, CX3CL1,
CXADR, CXCL1, CXCL10, CXCL11, CXCL12, CXCL13, CXCL14, CXCL16, CXCL17, CXCL2, CXCL3, CXCL5, CXCL6, CXCL8, CXCL9, CXCR2, CXCR4, CXCR6, CXorf38, CXorf58, CXorf65, CXXC1, CXXC4, CXXC5, CYB561,
CYB561A3, CYB561D1, CYB561D2, CYB5A, CYB5B, CYB5D1, CYB5D2, CYB5R1, CYB5R2, CYB5R3, CYB5R4, CYB5R5, CYBA, CYBB, CYBC1, CYBRD1, CYC1, CYCS, CYFIP1, CYFIP2, CYGB, CYLD, CYP11A1, CYP17A1, CYP19A1,
CYP1A1, CYP1B1, CYP20A1, CYP24A1, CYP26A1, CYP26B1, CYP26C1, CYP27A1, CYP27B1, CYP27C1, CYP2A13, CYP2A7, CYP2B6, CYP2C18, CYP2C8, CYP2C9, CYP2D6, CYP2D7, CYP2E1, CYP2F1, CYP2J2, CYP2R1, CYP2S1, CYP2U1, CYP2W1,
CYP39A1, CYP3A4, CYP3A43, CYP3A5, CYP46A1, CYP4A11, CYP4A22, CYP4B1, CYP4F11, CYP4F12, CYP4F2, CYP4F22, CYP4F3, CYP4F8, CYP4V2, CYP4X1, CYP51A1, CYP7A1, CYP7B1, CYP8B1, CYREN, CYRIA, CYRIB, CYS1, CYSLTR2,
CYSRT1, CYSTM1, CYTH1, CYTH2, CYTH3, CYTH4, CYTIP, CYTL1, CYYR1, CZIB, D2HGDH, DAAM1, DAAM2, DAB1, DAB2, DAB2IP, DACH1, DACH2, DACT1, DACT2, DACT3, DAD1, DAG1, DAGLA, DAGLB,
DALRD3, DAND5, DAO, DAOA, DAP, DAP3, DAPK1, DAPK2, DAPK3, DAPL1, DAPP1, DARS1, DARS2, DAW1, DAXX, DAZAP1, DAZAP2, DAZL, DBF4, DBF4B, DBI, DBN1, DBNDD1, DBNDD2, DBNL,
DBP, DBR1, DBT, DBX1, DBX2, DCAF1, DCAF10, DCAF11, DCAF12, DCAF13, DCAF15, DCAF16, DCAF17, DCAF4, DCAF4L2, DCAF5, DCAF6, DCAF7, DCAF8, DCAF8L2, DCAKD, DCANP1, DCBLD1, DCBLD2, DCC,
DCD, DCDC2, DCDC2B, DCDC2C, DCHS1, DCHS2, DCK, DCLK1, DCLK2, DCLK3, DCLRE1A, DCLRE1B, DCLRE1C, DCN, DCP1A, DCP1B, DCP2, DCPH1, DCPS, DCST1, DCST2, DCSTAMP, DCT, DCTD, DCTN1,
DCTN2, DCTN3, DCTN4, DCTN5, DCTN6, DCTPP1, DCUN1D1, DCUN1D2, DCUN1D3, DCUN1D4, DCUN1D5, DCX, DCXR, DDA1, DDAH1, DDAH2, DDB1, DDB2, DDC, DDHD1, DDHD2, DDI1, DDI2, DDIAS, DDIT3,
DDIT4, DDIT4L, DDN, DDO, DDOST, DDR1, DDR2, DDRGK1, DDT, DDX1, DDX10, DDX11, DDX17, DDX18, DDX19A, DDX19B, DDX20, DDX21, DDX23, DDX24, DDX25, DDX27, DDX28, DDX31, DDX39A,
DDX39B, DDX3X, DDX3Y, DDX4, DDX41, DDX42, DDX43, DDX46, DDX47, DDX49, DDX5, DDX50, DDX51, DDX52, DDX54, DDX55, DDX56, DDX59, DDX6, DDX60, DDX60L, DEAF1, DECR1, DECR2, DEDD,
DEDD2, DEF6, DEF8, DEFA4, DEFA6, DEFB1, DEFB108B, DEFB113, DEFB124, DEFB127, DEFB132, DEFB133, DEFB134, DEFB136, DEFB4A, DEGS1, DEGS2, DEK, DELE1, DELEC1, DEMA1, DENND10, DENND11, DENND1A, DENND1B,
DENND1C, DENND2A, DENND2B, DENND2C, DENND2D, DENND3, DENND4A, DENND4B, DENND4C, DENND5A, DENND5B, DENND6A, DENND6B, DENR, DEPDC1, DEPDC1B, DEPDC4, DEPDC5, DEPDC7, DEPP1, DEPTOR, DERA, DERL1, DERL2, DERL3,
DERPC, DES, DESI1, DESI2, DET1, DEUP1, DEXI, DFFA, DFFB, DGAT1, DGAT2, DGCR2, DGCR6L, DGCR8, DGKA, DGKB, DGKD, DGKE, DGKG, DGKH, DGKI, DGKK, DGKQ, DGKZ, DGLUCY,
DGUOK, DHCR24, DHCR7, DHDDS, DHDH, DHFR, DHFR2, DHH, DHODH, DHPS, DHRS1, DHRS11, DHRS12, DHRS13, DHRS2, DHRS3, DHRS4, DHRS4L2, DHRS7, DHRS7B, DHRS7C, DHRS9, DHRSX, DHTKD1, DHX15,
DHX16, DHX29, DHX30, DHX32, DHX33, DHX34, DHX35, DHX36, DHX37, DHX38, DHX40, DHX57, DHX58, DHX8, DHX9, DIABLO, DIAPH1, DIAPH2, DIAPH3, DICER1, DIDO1, DIMT1, DIO1, DIO2, DIP2A,
DIP2B, DIP2C, DIP2C-AS1, DIPK1A, DIPK1B, DIPK1C, DIPK2A, DIPK2B, DIRAS1, DIRAS2, DIRAS3, DIRC1, DIS3, DIS3L, DIS3L2, DISC1, DISP1, DISP2, DISP3, DIXDC1, DKC1, DKFZp434P228, DKK1, DKK2, DKK3,
DKK4, DKKL1, DLAT, DLC1, DLD, DLEC1, DLEU1, DLEU7, DLG1, DLG2, DLG3, DLG4, DLG5, DLGAP1, DLGAP2, DLGAP3, DLGAP4, DLGAP5, DLK2, DLL1, DLL3, DLL4, DLST, DLX1, DLX2,
DLX3, DLX4, DLX5, DLX6, DMAC1, DMAC2, DMAC2L, DMAP1, DMBT1, DMBX1, DMC1, DMD, DMGDH, DMKN, DMPK, DMRT1, DMRT2, DMRT3, DMRTA1, DMRTA2, DMRTB1, DMRTC2, DMTF1, DMTN, DMWD,
DMXL1, DMXL2, DNA2, DNAAF1, DNAAF10, DNAAF11, DNAAF19, DNAAF2, DNAAF3, DNAAF4, DNAAF5, DNAAF6, DNAAF8, DNAAF9, DNAH1, DNAH10, DNAH10OS, DNAH11, DNAH12, DNAH14, DNAH17, DNAH2, DNAH3, DNAH5, DNAH6,
DNAH7, DNAH8, DNAH9, DNAI1, DNAI2, DNAI3, DNAI4, DNAI7, DNAJA1, DNAJA2, DNAJA3, DNAJA4, DNAJB1, DNAJB11, DNAJB12, DNAJB13, DNAJB14, DNAJB2, DNAJB4, DNAJB5, DNAJB6, DNAJB7, DNAJB9, DNAJC1, DNAJC10,
DNAJC11, DNAJC12, DNAJC13, DNAJC14, DNAJC15, DNAJC16, DNAJC17, DNAJC18, DNAJC19, DNAJC2, DNAJC21, DNAJC22, DNAJC24, DNAJC25, DNAJC25-GNG10, DNAJC27, DNAJC28, DNAJC3, DNAJC30, DNAJC4, DNAJC5, DNAJC5B, DNAJC5G, DNAJC6, DNAJC7,
DNAJC8, DNAJC9, DNAL1, DNAL4, DNALI1, DNASE1, DNASE1L1, DNASE1L2, DNASE1L3, DNASE2, DNASE2B, DNER, DNHD1, DNLZ, DNM1, DNM1L, DNM2, DNM3, DNMBP, DNMT1, DNMT3A, DNMT3B, DNPEP, DNPH1, DNTT,
DNTTIP1, DNTTIP2, DOC2A, DOC2B, DOCK1, DOCK10, DOCK11, DOCK2, DOCK3, DOCK4, DOCK5, DOCK6, DOCK7, DOCK8, DOCK9, DOHH, DOK1, DOK2, DOK4, DOK5, DOK6, DOK7, DOLK, DOLPP1, DONSON,
DOP1A, DOP1B, DORIP1, DOT1L, DPAGT1, DPCD, DPEP1, DPEP2, DPEP3, DPF1, DPF2, DPF3, DPH1, DPH2, DPH3, DPH5, DPH6, DPH7, DPM1, DPM2, DPM3, DPP10, DPP3, DPP4, DPP6,
DPP7, DPP8, DPP9, DPPA2, DPPA4, DPT, DPY19L1, DPY19L2, DPY19L3, DPY19L4, DPY30, DPYD, DPYS, DPYSL2, DPYSL3, DPYSL4, DPYSL5, DQX1, DR1, DRAM1, DRAM2, DRAP1, DRAXIN, DRC1, DRC10,
DRC11, DRC12, DRC2, DRC3, DRC4, DRC5, DRC7, DRC8, DRC9, DRD1, DRD2, DRD3, DRD4, DRD5, DRG1, DRG2, DRGX, DRICH1, DROSHA, DRP2, DSC1, DSC2, DSC3, DSCAM, DSCAML1,
DSCC1, DSCR4, DSCR8, DSE, DSEL, DSG2, DSG3, DSN1, DSP, DST, DSTN, DSTYK, DTD1, DTD2, DTHD1, DTL, DTNA, DTNB, DTNBP1, DTWD1, DTWD2, DTX1, DTX3, DTX3L, DTX4,
DTYMK, DUOX1, DUOX2, DUOXA1, DUOXA2, DUS1L, DUS2, DUS3L, DUS4L, DUSP1, DUSP10, DUSP11, DUSP12, DUSP13B, DUSP14, DUSP15, DUSP16, DUSP18, DUSP19, DUSP2, DUSP21, DUSP22, DUSP23, DUSP26, DUSP28,
DUSP29, DUSP3, DUSP4, DUSP5, DUSP6, DUSP7, DUSP8, DUSP9, DUT, DVL1, DVL2, DVL3, DXO, DYDC1, DYDC2, DYM, DYNAP, DYNC1H1, DYNC1I1, DYNC1I2, DYNC1LI1, DYNC1LI2, DYNC2H1, DYNC2I1, DYNC2I2,
DYNC2LI1, DYNLL1, DYNLL2, DYNLRB1, DYNLRB2, DYNLT1, DYNLT2, DYNLT2B, DYNLT3, DYNLT4, DYNLT5, DYRK1A, DYRK1B, DYRK2, DYRK3, DYRK4, DYSF, DZANK1, DZIP1, DZIP1L, DZIP3, E2F1, E2F2, E2F3, E2F4,
E2F5, E2F6, E2F7, E2F8, E4F1, EAF1, EAF2, EAPP, EARS2, EBAG9, EBF1, EBF2, EBF3, EBF4, EBI3, EBLN1, EBLN2, EBNA1BP2, EBP, EBPL, ECD, ECE1, ECE2, ECEL1, ECH1,
ECHDC1, ECHDC2, ECHDC3, ECHS1, ECI1, ECI2, ECM1, ECM2, ECPAS, ECRG4, ECSIT, ECT2, ECT2L, EDA, EDA2R, EDAR, EDARADD, EDC3, EDC4, EDDM13, EDDM3A, EDDM3B, EDEM1, EDEM2, EDEM3,
EDF1, EDIL3, EDN1, EDN2, EDN3, EDNRA, EDNRB, EDRF1, EEA1, EED, EEF1A1, EEF1A2, EEF1AKMT1, EEF1AKMT2, EEF1AKMT3, EEF1AKMT4, EEF1AKMT4-ECE2, EEF1B2, EEF1D, EEF1E1, EEF1E1-BLOC1S5, EEF1G, EEF2, EEF2K, EEF2KMT,
EEFSEC, EEIG1, EEIG2, EEPD1, EFCAB10, EFCAB11, EFCAB12, EFCAB13, EFCAB14, EFCAB3, EFCAB5, EFCAB6, EFCAB7, EFCAB8, EFCC1, EFEMP1, EFEMP2, EFHB, EFHC1, EFHC2, EFHD1, EFHD2, EFL1, EFNA1, EFNA2,
EFNA3, EFNA4, EFNA5, EFNB1, EFNB2, EFNB3, EFR3A, EFR3B, EFS, EFTUD2, EGF, EGFL6, EGFL7, EGFL8, EGFLAM, EGFR, EGLN1, EGLN2, EGLN3, EGR1, EGR2, EGR3, EGR4, EHBP1, EHBP1L1,
EHD1, EHD2, EHD3, EHD4, EHF, EHHADH, EHMT1, EHMT2, EI24, EID1, EID2, EID2B, EID3, EIF1, EIF1AD, EIF1AX, EIF1AY, EIF1B, EIF2A, EIF2AK1, EIF2AK2, EIF2AK3, EIF2AK4, EIF2B1, EIF2B2,
EIF2B3, EIF2B4, EIF2B5, EIF2D, EIF2S1, EIF2S2, EIF2S3, EIF3A, EIF3B, EIF3D, EIF3E, EIF3F, EIF3G, EIF3H, EIF3I, EIF3J, EIF3K, EIF3L, EIF3M, EIF4A1, EIF4A2, EIF4A3, EIF4B, EIF4E, EIF4E1B,
EIF4E2, EIF4E3, EIF4EBP1, EIF4EBP2, EIF4EBP3, EIF4ENIF1, EIF4G1, EIF4G2, EIF4G3, EIF4H, EIF5, EIF5A, EIF5A2, EIF5B, EIF6, EIPR1, ELAC1, ELAC2, ELANE, ELAPOR1, ELAPOR2, ELAVL1, ELAVL2, ELAVL3, ELAVL4,
ELF1, ELF2, ELF3, ELF4, ELF5, ELFN2, ELK1, ELK3, ELK4, ELL, ELL2, ELL3, ELMO1, ELMO2, ELMO3, ELMOD1, ELMOD2, ELMOD3, ELN, ELOA, ELOA2, ELOB, ELOC, ELOF1, ELOVL1,
ELOVL2, ELOVL3, ELOVL4, ELOVL5, ELOVL6, ELOVL7, ELP1, ELP2, ELP3, ELP4, ELP5, ELP6, ELSPBP1, EMB, EMC1, EMC10, EMC2, EMC3, EMC4, EMC6, EMC7, EMC8, EMC9, EMCN, EMD,
EME1, EME2, EMG1, EMID1, EMILIN1, EMILIN2, EMILIN3, EML1, EML2, EML3, EML4, EML5, EML6, EMP1, EMP2, EMP3, EMSY, EMX1, EMX2, EN1, EN2, ENAH, ENAM, ENC1, ENDOD1,
ENDOG, ENDOU, ENDOV, ENG, ENGASE, ENHO, ENKD1, ENKUR, ENO1, ENO2, ENO3, ENO4, ENOPH1, ENOSF1, ENOX1, ENOX2, ENPEP, ENPP1, ENPP2, ENPP3, ENPP4, ENPP5, ENPP6, ENPP7, ENSA,
ENTHD1, ENTPD1, ENTPD2, ENTPD3, ENTPD4, ENTPD5, ENTPD6, ENTPD7, ENTPD8, ENTR1, ENTREP1, ENTREP2, ENTREP3, ENY2, EOGT, EOLA1, EOLA2, EP300, EP400, EP400P1, EPAS1, EPB41, EPB41L1, EPB41L2, EPB41L3,
EPB41L4A, EPB41L4B, EPB41L5, EPB42, EPC1, EPC2, EPCAM, EPCIP, EPDR1, EPG5, EPGN, EPHA1, EPHA10, EPHA2, EPHA3, EPHA4, EPHA5, EPHA6, EPHA7, EPHA8, EPHB1, EPHB2, EPHB3, EPHB4, EPHB6,
EPHX1, EPHX2, EPHX3, EPHX4, EPM2A, EPM2AIP1, EPN1, EPN2, EPN3, EPO, EPOP, EPOR, EPPK1, EPRS1, EPS15, EPS15L1, EPS8, EPS8L1, EPS8L2, EPS8L3, EPSTI1, ERAL1, ERAP1, ERAP2, ERBB2,
ERBB3, ERBB4, ERBIN, ERC1, ERC2, ERCC1, ERCC2, ERCC3, ERCC4, ERCC5, ERCC6, ERCC6L, ERCC6L2, ERCC8, EREG, ERF, ERFE, ERFL, ERG, ERG28, ERGIC1, ERGIC2, ERGIC3, ERH, ERI1,
ERI2, ERI3, ERICH1, ERICH3, ERICH4, ERICH5, ERICH6, ERICH6B, ERLEC1, ERLIN1, ERLIN2, ERLN, ERMAP, ERMARD, ERMN, ERMP1, ERN1, ERN2, ERO1A, ERO1B, ERP27, ERP29, ERP44, ERRFI1, ERV3-1,
ERVFRD-1, ERVK3-1, ERVMER34-1, ESAM, ESCO1, ESCO2, ESD, ESF1, ESM1, ESPL1, ESPN, ESPNL, ESR1, ESR2, ESRP1, ESRP2, ESRRA, ESRRB, ESRRG, ESS2, ESYT1, ESYT2, ESYT3, ETAA1, ETF1,
ETFA, ETFB, ETFBKMT, ETFDH, ETFRF1, ETHE1, ETNK1, ETNK2, ETNPPL, ETS1, ETS2, ETV1, ETV2, ETV3, ETV4, ETV5, ETV6, ETV7, EVA1A, EVA1B, EVA1C, EVC, EVC2, EVI2A, EVI2B,
EVI5, EVI5L, EVL, EVPL, EVPLL, EVX1, EVX2, EWSR1, EXD1, EXD2, EXD3, EXO1, EXO5, EXOC1, EXOC1L, EXOC2, EXOC3, EXOC3L1, EXOC3L2, EXOC3L4, EXOC4, EXOC5, EXOC6, EXOC6B, EXOC7,
EXOC8, EXOG, EXOSC1, EXOSC10, EXOSC2, EXOSC3, EXOSC4, EXOSC5, EXOSC6, EXOSC7, EXOSC8, EXOSC9, EXPH5, EXT1, EXT2, EXTL1, EXTL2, EXTL3, EYA1, EYA2, EYA3, EYA4, EYS, EZH1, EZH2,
EZR, F10, F11, F11R, F12, F13A1, F13B, F2, F2R, F2RL1, F2RL2, F2RL3, F3, F5, F7, F8, F9, FA2H, FAABTP, FAAH, FAAH2, FAAP100, FAAP20, FAAP24, FABP1,
FABP12, FABP3, FABP4, FABP5, FABP6, FABP9, FADD, FADS1, FADS2, FADS3, FADS6, FAF1, FAF2, FAH, FAHD1, FAHD2A, FAHD2B, FAIM, FAIM2, FAM107A, FAM107B, FAM110A, FAM110B, FAM110C, FAM110D,
FAM111A, FAM111B, FAM114A1, FAM114A2, FAM117A, FAM117B, FAM120A, FAM120A2P, FAM120AOS, FAM120B, FAM120C, FAM124A, FAM124B, FAM131A, FAM131B, FAM131C, FAM133A, FAM133B, FAM135A, FAM135B, FAM13A, FAM13B, FAM13C, FAM149A, FAM149B1,
FAM151A, FAM151B, FAM153A, FAM153B, FAM156A, FAM161A, FAM161B, FAM162A, FAM162B, FAM163A, FAM163B, FAM167A, FAM167B, FAM168A, FAM168B, FAM169A, FAM169BP, FAM170B, FAM171A1, FAM171A2, FAM171B, FAM174A, FAM174B, FAM174C, FAM177A1,
FAM177B, FAM178B, FAM180A, FAM181A, FAM181B, FAM182B, FAM184A, FAM185A, FAM186A, FAM186B, FAM187A, FAM187B, FAM193A, FAM193B, FAM194C, FAM199X, FAM204A, FAM209A, FAM20A, FAM20B, FAM20C, FAM216A, FAM216B, FAM217A, FAM217B,
FAM218A, FAM219A, FAM219B, FAM220A, FAM221A, FAM221B, FAM222A, FAM222B, FAM227A, FAM227B, FAM228A, FAM228B, FAM229A, FAM229B, FAM234A, FAM234B, FAM237A, FAM237B, FAM240A, FAM240C, FAM241A, FAM241B, FAM24B, FAM32A, FAM3A,
FAM3B, FAM3C, FAM3D, FAM43A, FAM43B, FAM47C, FAM47E, FAM50A, FAM50B, FAM53A, FAM53B, FAM53C, FAM76A, FAM76B, FAM78A, FAM78B, FAM81A, FAM81B, FAM86B1, FAM86B2, FAM86C1P, FAM89A, FAM89B, FAM8A1, FAM91A1,
FAM95C, FAM9B, FAM9C, FAN1, FANCA, FANCB, FANCC, FANCD2, FANCD2OS, FANCE, FANCF, FANCG, FANCI, FANCL, FANCM, FANK1, FAP, FAR1, FAR2, FARP1, FARP2, FARS2, FARSA, FARSB, FAS,
FASLG, FASN, FASTK, FASTKD1, FASTKD2, FASTKD3, FASTKD4, FASTKD5, FAT1, FAT2, FAT3, FAT4, FAU, FAXC, FAXDC2, FBF1, FBH1, FBL, FBLIM1, FBLL1, FBLN1, FBLN2, FBLN5, FBLN7, FBN1,
FBN2, FBN3, FBP2, FBRS, FBRSL1, FBXL12, FBXL13, FBXL14, FBXL15, FBXL16, FBXL17, FBXL18, FBXL19, FBXL2, FBXL20, FBXL22, FBXL3, FBXL4, FBXL5, FBXL6, FBXL7, FBXL8, FBXL9P, FBXO10, FBXO11,
FBXO15, FBXO16, FBXO17, FBXO2, FBXO21, FBXO22, FBXO24, FBXO25, FBXO27, FBXO28, FBXO3, FBXO30, FBXO31, FBXO32, FBXO33, FBXO34, FBXO36, FBXO38, FBXO39, FBXO4, FBXO40, FBXO41, FBXO42, FBXO43, FBXO44,
FBXO45, FBXO46, FBXO47, FBXO48, FBXO5, FBXO6, FBXO7, FBXO8, FBXO9, FBXW10, FBXW10B, FBXW11, FBXW2, FBXW4, FBXW5, FBXW7, FBXW8, FBXW9, FCAMR, FCAR, FCER1G, FCER2, FCF1, FCGR2A, FCGRT,
FCHO1, FCHO2, FCHSD1, FCHSD2, FCMR, FCN2, FCRL1, FCRL3, FCRL4, FCRL5, FCRL6, FCRLA, FCRLB, FCSK, FDCSP, FDFT1, FDPS, FDX1, FDX2, FDXACB1, FDXR, FECH, FEM1A, FEM1B, FEN1,
FER, FER1L5, FER1L6, FERD3L, FERMT1, FERMT2, FERMT3, FERRY3, FES, FETUB, FEV, FEZ1, FEZ2, FEZF1, FEZF2, FFAR2, FFAR3, FFAR4, FGA, FGB, FGD1, FGD2, FGD3, FGD4, FGD5,
FGD6, FGF1, FGF10, FGF11, FGF12, FGF13, FGF14, FGF17, FGF18, FGF19, FGF2, FGF20, FGF21, FGF22, FGF23, FGF4, FGF5, FGF6, FGF7, FGF8, FGF9, FGFBP2, FGFBP3, FGFR1, FGFR1OP2,
FGFR2, FGFR3, FGFR4, FGFRL1, FGG, FGGY, FGL1, FGL2, FGR, FH, FHAD1, FHDC1, FHIP1A, FHIP1B, FHIP2A, FHIP2B, FHIT, FHL1, FHL2, FHL3, FHOD1, FHOD3, FIBCD1, FIBIN, FIBP,
FICD, FIG4, FIGLA, FIGN, FIGNL1, FIGNL2, FILIP1, FILIP1L, FIMP1, FIP1L1, FIRRM, FIS1, FITM1, FITM2, FIZ1, FJX1, FKBP10, FKBP11, FKBP14, FKBP15, FKBP1A, FKBP1B, FKBP1C, FKBP2, FKBP3,
FKBP4, FKBP5, FKBP6, FKBP7, FKBP8, FKBP9, FKBPL, FKRP, FKSG49, FKSG54, FKSG59, FKSG62, FKTN, FLACC1, FLAD1, FLCN, FLG, FLG2, FLI1, FLII, FLJ20019, FLNA, FLNB, FLNC, FLOT1,
FLOT2, FLRT1, FLRT2, FLRT3, FLT1, FLT3, FLT3LG, FLT4, FLVCR1, FLVCR2, FLYWCH1, FLYWCH2, FMC1, FMN1, FMN2, FMNL1, FMNL2, FMNL3, FMO1, FMO2, FMO3, FMO4, FMO5, FMOD, FMR1,
FN1, FN3K, FN3KRP, FNBP1, FNBP1L, FNBP4, FNDC1, FNDC10, FNDC11, FNDC3A, FNDC3B, FNDC4, FNDC5, FNDC7, FNDC8, FNIP1, FNIP2, FNTA, FNTB, FOCAD, FOLH1, FOLR1, FOLR2, FOLR3, FOS,
FOSB, FOSL1, FOSL2, FOXA1, FOXA2, FOXA3, FOXB1, FOXB2, FOXC1, FOXC2, FOXD1, FOXD3, FOXE1, FOXF2, FOXG1, FOXH1, FOXI1, FOXI2, FOXI3, FOXJ1, FOXJ2, FOXJ3, FOXK1, FOXK2, FOXL1,
FOXL2, FOXL2NB, FOXL3, FOXM1, FOXN1, FOXN2, FOXN3, FOXN4, FOXO1, FOXO3, FOXO4, FOXO6, FOXP1, FOXP2, FOXP4, FOXQ1, FOXRED1, FOXRED2, FOXS1, FPGS, FPGT, FPR2, FPR3, FRA10AC1, FRAS1,
FRAT1, FRAT2, FREM1, FREM2, FREM3, FREY1, FRG1, FRG2C, FRK, FRMD1, FRMD3, FRMD4A, FRMD4B, FRMD5, FRMD6, FRMD8, FRMPD1, FRMPD2, FRMPD4, FRRS1, FRRS1L, FRS2, FRS3, FRY, FRYL,
FRZB, FSAF1, FSBP, FSCB, FSCN1, FSCN2, FSCN3, FSD1, FSD1L, FSD2, FSHB, FSHR, FSIP1, FSIP2, FST, FSTL1, FSTL3, FSTL4, FSTL5, FTCD, FTCDNL1, FTH1, FTL, FTMT, FTO,
FTSJ1, FTSJ3, FUBP1, FUBP3, FUCA1, FUCA2, FUNDC1, FUNDC2, FUOM, FURIN, FUS, FUT1, FUT2, FUT3, FUT4, FUT5, FUT6, FUT7, FUT8, FUT9, FUZ, FXN, FXR1, FXR2, FXYD1,
FXYD2, FXYD3, FXYD4, FXYD5, FXYD6, FXYD7, FYB1, FYB2, FYCO1, FYN, FYRD1, FYTTD1, FZD1, FZD10, FZD2, FZD3, FZD4, FZD5, FZD6, FZD7, FZD8, FZD9, FZR1, G0S2, G2E3,
G3BP1, G3BP2, G6PC1, G6PC3, G6PD, GAA, GAB1, GAB2, GAB4, GABARAP, GABARAPL1, GABARAPL2, GABBR1, GABBR2, GABPA, GABPB1, GABPB2, GABRA1, GABRA2, GABRA3, GABRA4, GABRA5, GABRA6, GABRB1, GABRB2,
GABRB3, GABRE, GABRG1, GABRG3, GABRP, GABRR2, GABRR3, GAD1, GAD2, GADD45A, GADD45B, GADD45G, GADD45GIP1, GADL1, GAFA3, GAGE13, GAK, GAL, GAL3ST1, GAL3ST2, GAL3ST3, GAL3ST4, GALC, GALE, GALK1,
GALK2, GALM, GALNS, GALNT1, GALNT10, GALNT11, GALNT12, GALNT13, GALNT14, GALNT15, GALNT16, GALNT17, GALNT18, GALNT2, GALNT3, GALNT4, GALNT6, GALNT7, GALNT8, GALNT9, GALNTL5, GALNTL6, GALP, GALR2, GALR3,
GALT, GAMT, GAN, GANAB, GANC, GAP43, GAPDH, GAPDHS, GAPT, GAPVD1, GAR1, GAREM1, GAREM2, GARIN1B, GARIN2, GARIN3, GARIN5A, GARIN5B, GARNL3, GARRE1, GARS1, GART, GAS1, GAS2, GAS2L1,
GAS2L3, GAS6, GAS7, GASK1A, GASK1B, GAST, GATA2, GATA3, GATA4, GATA5, GATA6, GATAD1, GATAD2A, GATAD2B, GATB, GATC, GATD1, GATD3B, GATM, GBA1, GBA2, GBE1, GBF1, GBGT1, GBP1,
GBP2, GBP4, GBP5, GBP6, GBP7, GBX1, GBX2, GC, GCA, GCAT, GCC1, GCC2, GCDH, GCFC2, GCG, GCGR, GCH1, GCHFR, GCK, GCKR, GCLC, GCLM, GCM2, GCN1, GCNA,
GCNT1, GCNT2, GCNT3, GCNT4, GCNT7, GCSAM, GCSAML, GCSH, GDA, GDAP1, GDAP1L1, GDAP2, GDE1, GDF1, GDF11, GDF15, GDF2, GDF3, GDF5, GDF5-AS1, GDF6, GDF7, GDF9, GDI1, GDI2,
GDNF, GDPD1, GDPD2, GDPD3, GDPD4, GDPD5, GDPGP1, GEM, GEMIN2, GEMIN4, GEMIN5, GEMIN6, GEMIN7, GEMIN8, GEN1, GET1, GET3, GET4, GFAP, GFER, GFI1, GFI1B, GFM1, GFM2, GFOD1,
GFOD2, GFPT1, GFPT2, GFRA1, GFRA2, GFRA3, GFRA4, GFUS, GFY, GGA1, GGA2, GGA3, GGACT, GGCT, GGCX, GGH, GGN, GGNBP2, GGPS1, GGT1, GGT5, GGT6, GGT7, GGTLC1, GH1,
GH2, GHDC, GHITM, GHR, GHRH, GHRHR, GHRL, GHSR, GID4, GID8, GIGYF1, GIGYF2, GIMAP2, GIMAP5, GIMAP6, GIMAP7, GIMAP8, GIN1, GINM1, GINS1, GINS2, GINS3, GINS4, GIP, GIPC1,
GIPC2, GIPR, GIT1, GIT2, GJA1, GJA3, GJA4, GJA5, GJA8, GJA9, GJB1, GJB2, GJB3, GJB6, GJB7, GJC1, GJC2, GJC3, GJD2, GJD3, GK, GK2, GK3, GK5, GKAP1,
GKN1, GKN2, GLA, GLB1, GLB1L, GLB1L2, GLB1L3, GLCCI1, GLCE, GLDC, GLDN, GLE1, GLG1, GLI1, GLI2, GLI3, GLI4, GLIPR1, GLIPR1L1, GLIPR1L2, GLIPR2, GLIS1, GLIS2, GLIS3, GLMN,
GLMP, GLO1, GLOD4, GLOD5, GLP1R, GLP2R, GLRA1, GLRA2, GLRA3, GLRB, GLRX, GLRX2, GLRX3, GLRX5, GLS, GLS2, GLT1D1, GLT8D1, GLT8D2, GLTP, GLTPD2, GLUD1, GLUD2, GLUL, GLYAT,
GLYATL1, GLYATL2, GLYATL3, GLYCTK, GLYR1, GM2A, GMCL1, GMDS, GMEB1, GMEB2, GMFB, GMFG, GMIP, GML, GMNC, GMNN, GMPPA, GMPPB, GMPR, GMPR2, GMPS, GNA11, GNA12, GNA13, GNA14,
GNA15, GNAI1, GNAI2, GNAI3, GNAL, GNAO1, GNAQ, GNAS, GNAT1, GNAT2, GNAT3, GNAZ, GNB1, GNB1L, GNB2, GNB3, GNB4, GNB5, GNE, GNG10, GNG11, GNG12, GNG13, GNG2, GNG3,
GNG4, GNG5, GNG7, GNG8, GNGT1, GNGT2, GNL1, GNL2, GNL3, GNL3L, GNLY, GNMT, GNPAT, GNPDA1, GNPDA2, GNPNAT1, GNPTAB, GNPTG, GNRH1, GNRH2, GNS, GOLGA1, GOLGA2, GOLGA3, GOLGA4,
GOLGA5, GOLGA6L2, GOLGA6L7, GOLGA7, GOLGA7B, GOLGA8A, GOLGA8B, GOLGA8M, GOLGB1, GOLIM4, GOLM1, GOLM2, GOLPH3, GOLPH3L, GOLT1A, GOLT1B, GON4L, GON7, GOPC, GORAB, GORASP1, GORASP2, GOSR1, GOSR2, GOT1,
GOT1L1, GOT2, GP1BB, GP2, GP6, GP9, GPA33, GPAA1, GPALPP1, GPAM, GPANK1, GPAT3, GPAT4, GPATCH1, GPATCH11, GPATCH2, GPATCH2L, GPATCH3, GPATCH4, GPATCH8, GPBAR1, GPBP1, GPBP1L1, GPC1, GPC2,
GPC3, GPC4, GPC5, GPC6, GPCPD1, GPD1, GPD1L, GPD2, GPER1, GPHA2, GPHN, GPHRA, GPHRB, GPI, GPIHBP1, GPKOW, GPLD1, GPM6A, GPM6B, GPN1, GPN2, GPN3, GPNMB, GPR101, GPR107,
GPR108, GPR119, GPR12, GPR132, GPR135, GPR137, GPR137B, GPR137C, GPR139, GPR141, GPR142, GPR143, GPR146, GPR148, GPR149, GPR150, GPR151, GPR152, GPR153, GPR155, GPR156, GPR157, GPR158, GPR15LG, GPR160,
GPR161, GPR162, GPR17, GPR171, GPR173, GPR176, GPR18, GPR180, GPR183, GPR19, GPR20, GPR21, GPR22, GPR25, GPR27, GPR3, GPR31, GPR32, GPR33, GPR35, GPR37, GPR37L1, GPR39, GPR4, GPR42,
GPR52, GPR55, GPR6, GPR62, GPR63, GPR65, GPR68, GPR75, GPR78, GPR82, GPR83, GPR85, GPR87, GPRASP1, GPRASP2, GPRASP3, GPRC5A, GPRC5B, GPRC5C, GPRC5D, GPRIN1, GPRIN2, GPRIN3, GPS1, GPS2,
GPSM1, GPSM2, GPSM3, GPT, GPT2, GPX1, GPX2, GPX3, GPX4, GPX5, GPX7, GPX8, GRAMD1A, GRAMD1B, GRAMD1C, GRAMD2A, GRAMD2B, GRAMD4, GRAP2, GRB10, GRB14, GRB2, GRB7, GREB1, GREB1L,
GREM1, GREM2, GRHL1, GRHL2, GRHL3, GRHPR, GRIA1, GRIA2, GRIA3, GRIA4, GRID1, GRID2, GRID2IP, GRIFIN, GRIK1, GRIK2, GRIK3, GRIK4, GRIK5, GRIN1, GRIN2A, GRIN2B, GRIN2C, GRIN2D, GRIN3B,
GRINA, GRIP1, GRIP2, GRIPAP1, GRK1, GRK2, GRK3, GRK4, GRK5, GRK6, GRK7, GRM1, GRM2, GRM3, GRM4, GRM5, GRM6, GRM7, GRM8, GRN, GRP, GRPEL1, GRPEL2, GRPR, GRSF1,
GRTP1, GRWD1, GRXCR2, GSAP, GSC, GSC2, GSDMA, GSDMB, GSDMC, GSDMD, GSDME, GSE1, GSG1L, GSG1L2, GSK3A, GSK3B, GSKIP, GSN, GSPT1, GSPT2, GSR, GSS, GSTA1, GSTA2, GSTA3,
GSTA4, GSTA5, GSTCD, GSTK1, GSTM1, GSTM2, GSTM3, GSTM4, GSTM5, GSTO1, GSTO2, GSTP1, GSTZ1, GSX1, GSX2, GTF2A1, GTF2A1L, GTF2A2, GTF2B, GTF2E1, GTF2E2, GTF2F1, GTF2F2, GTF2H1, GTF2H2C,
GTF2H3, GTF2H4, GTF2H5, GTF2I, GTF2IRD1, GTF2IRD2B, GTF3A, GTF3C1, GTF3C2, GTF3C3, GTF3C4, GTF3C5, GTF3C6, GTPBP1, GTPBP10, GTPBP2, GTPBP3, GTPBP4, GTPBP6, GTPBP8, GTSE1, GTSF1, GTSF1L, GUCA1A, GUCA1B,
GUCA2A, GUCA2B, GUCD1, GUCY1A1, GUCY1A2, GUCY1B1, GUCY2C, GUCY2D, GUF1, GUK1, GULP1, GUSB, GVQW1, GVQW3, GXYLT1, GXYLT2, GYG1, GYG2, GYPA, GYPC, GYS1, GYS2, GZF1, GZMK, GZMM,
H1-0, H1-1, H1-10, H1-2, H1-3, H1-4, H1-5, H1-6, H1-8, H2AC1, H2AC11, H2AC12, H2AC14, H2AC18, H2AC20, H2AC21, H2AC25, H2AC4, H2AC6, H2AC7, H2AJ, H2AP, H2AX, H2AZ1, H2AZ2,
H2BC1, H2BC11, H2BC12, H2BC13, H2BC14, H2BC15, H2BC17, H2BC18, H2BC21, H2BC26, H2BC3, H2BC4, H2BC5, H2BC9, H2BW2, H3-3A, H3C1, H3C15, H4C1, H4C7, H6PD, HAAO, HABP2, HABP4, HACD1,
HACD2, HACD3, HACD4, HACE1, HACL1, HACL2, HADH, HADHA, HADHB, HAGH, HAGHL, HAL, HAMP, HAND1, HAND2, HAO1, HAO2, HAP1, HAPLN1, HAPLN2, HAPLN3, HAPLN4, HAPSTR1, HARBI1, HARS1,
HARS2, HAS1, HAS2, HAS3, HASPIN, HAT1, HAUS1, HAUS2, HAUS3, HAUS4, HAUS5, HAUS6, HAUS7, HAUS8, HAVCR1, HAVCR2, HAX1, HBA1, HBD, HBE1, HBEGF, HBG1, HBG2, HBM, HBP1,
HBQ1, HBS1L, HCAR1, HCAR2, HCAR3, HCCS, HCFC1, HCFC1R1, HCFC2, HCK, HCN1, HCN2, HCN3, HCN4, HCRT, HCRTR1, HCRTR2, HCST, HDAC1, HDAC10, HDAC11, HDAC2, HDAC3, HDAC4, HDAC5,
HDAC6, HDAC7, HDAC8, HDAC9, HDC, HDDC2, HDDC3, HDGF, HDGFL1, HDGFL2, HDGFL3, HDHD2, HDHD3, HDHD5, HDIP1, HDLBP, HDX, HEATR1, HEATR3, HEATR4, HEATR5A, HEATR5B, HEATR6, HEATR9, HEBP1,
HEBP2, HECA, HECTD1, HECTD2, HECTD3, HECTD4, HECW1, HECW2, HEG1, HELB, HELLS, HELQ, HELT, HELZ, HELZ2, HEMGN, HEMK1, HEMK2, HENMT1, HEPACAM, HEPACAM2, HEPH, HEPN1, HERC1, HERC2,
HERC3, HERC4, HERC5, HERC6, HERPUD1, HERPUD2, HES1, HES2, HES3, HES4, HES5, HES6, HES7, HESX1, HEXA, HEXB, HEXD, HEXIM1, HEXIM2, HEY1, HEY2, HEYL, HFE, HFM1, HGD,
HGF, HGFAC, HGH1, HGS, HGSNAT, HHAT, HHATL, HHEX, HHIP, HHIPL2, HHLA1, HHLA2, HIBADH, HIBCH, HIC1, HID1, HIF1A, HIF1AN, HIF3A, HIGD1A, HIGD1B, HIGD1C, HIGD2A, HIGD2B, HIKESHI,
HILPDA, HINFP, HINT1, HINT2, HINT3, HIP1, HIP1R, HIPK1, HIPK2, HIPK3, HIPK4, HIRA, HIRIP3, HIVEP1, HIVEP2, HIVEP3, HJURP, HJV, HK1, HK2, HK3, HKDC1, HLA-A, HLA-B, HLA-C,
HLA-DMA, HLA-DMB, HLA-DOA, HLA-DOB, HLA-DPA1, HLA-DPB1, HLA-DQA1, HLA-DRA, HLA-F, HLA-G, HLCS, HLF, HLTF, HLX, HM13, HMBOX1, HMBS, HMCES, HMCN1, HMCN2, HMG20A, HMG20B, HMGA1, HMGA2, HMGB1,
HMGB2, HMGB3, HMGB4, HMGCL, HMGCLL1, HMGCR, HMGCS1, HMGCS2, HMGN1, HMGN2, HMGN3, HMGN4, HMGN5, HMGXB3, HMGXB4, HMMR, HMOX1, HMOX2, HMSD, HMX1, HMX2, HMX3, HNF1A, HNF1B, HNF4A,
HNF4G, HNMT, HNRNPA0, HNRNPA1, HNRNPA2B1, HNRNPA3, HNRNPAB, HNRNPC, HNRNPD, HNRNPDL, HNRNPF, HNRNPH1, HNRNPH2, HNRNPH3, HNRNPK, HNRNPL, HNRNPLL, HNRNPM, HNRNPR, HNRNPU, HNRNPUL1, HNRNPUL2, HNRNPUL2-BSCL2, HOATZ, HOGA1,
HOMER1, HOMER2, HOMER3, HOMEZ, HOOK1, HOOK2, HOOK3, HOPX, HORMAD1, HORMAD2, HOXA1, HOXA10, HOXA11, HOXA13, HOXA2, HOXA3, HOXA4, HOXA5, HOXA6, HOXA7, HOXA9, HOXB1, HOXB13, HOXB2, HOXB3,
HOXB4, HOXB5, HOXB6, HOXB7, HOXB8, HOXB9, HOXC10, HOXC11, HOXC13, HOXC4, HOXC5, HOXC6, HOXC8, HOXC9, HOXD1, HOXD10, HOXD11, HOXD12, HOXD13, HOXD3, HOXD8, HOXD9, HP, HP1BP3, HPCA,
HPCAL1, HPCAL4, HPD, HPDL, HPF1, HPGD, HPGDS, HPN, HPR, HPRT1, HPS1, HPS3, HPS4, HPS5, HPS6, HPSE, HPSE2, HPX, HR, HRAS, HRC, HRCT1, HRG, HRH1, HRH2,
HRH3, HRH4, HRK, HROB, HS1BP3, HS2ST1, HS3ST1, HS3ST2, HS3ST3A1, HS3ST3B1, HS3ST4, HS3ST5, HS6ST1, HS6ST2, HS6ST3, HSBP1, HSBP1L1, HSCB, HSD11B1, HSD11B1L, HSD11B2, HSD17B1, HSD17B10, HSD17B11, HSD17B12,
HSD17B13, HSD17B14, HSD17B2, HSD17B3, HSD17B4, HSD17B6, HSD17B7, HSD17B8, HSD3B2, HSD3B7, HSDL1, HSDL2, HSF1, HSF2, HSF2BP, HSF4, HSF5, HSH2D, HSP90AA1, HSP90AB1, HSP90B1, HSPA12A, HSPA12B, HSPA13, HSPA14,
HSPA1A, HSPA1B, HSPA1L, HSPA2, HSPA4, HSPA4L, HSPA5, HSPA6, HSPA8, HSPA9, HSPB1, HSPB2, HSPB2-C11orf52, HSPB3, HSPB6, HSPB7, HSPB8, HSPB9, HSPBAP1, HSPBP1, HSPD1, HSPE1, HSPE1-MOB4, HSPG2, HSPH1,
HTATIP2, HTATSF1, HTD2, HTR1A, HTR1B, HTR1D, HTR1E, HTR2A, HTR2B, HTR3A, HTR3D, HTR4, HTR5A, HTR7, HTRA1, HTRA2, HTRA3, HTT, HUNK, HUS1, HUS1B, HUWE1, HVCN1, HYAL1, HYAL2,
HYAL3, HYAL4, HYCC1, HYCC2, HYDIN, HYI, HYKK, HYLS1, HYOU1, HYPK, IAH1, IAPP, IARS1, IARS2, IBA57, IBSP, IBTK, ICA1, ICA1L, ICAM1, ICAM2, ICAM3, ICAM4, ICAM5, ICE1,
ICE2, ICMT, ICOS, ID1, ID2, ID3, ID4, IDE, IDH1, IDH2, IDH3A, IDH3B, IDH3G, IDI1, IDI2, IDNK, IDO1, IDO2, IDS, IDUA, IER2, IER3, IER3IP1, IER5, IER5L,
IFFO1, IFFO2, IFI16, IFI27, IFI27L1, IFI27L2, IFI30, IFI35, IFI44, IFI44L, IFI6, IFIH1, IFIT1, IFIT1B, IFIT2, IFIT3, IFIT5, IFITM1, IFITM10, IFITM2, IFITM3, IFITM5, IFNA1, IFNA17, IFNA21,
IFNA5, IFNAR1, IFNAR2, IFNB1, IFNE, IFNGR1, IFNGR2, IFNK, IFNL4, IFNLR1, IFNW1, IFRD1, IFRD2, IFT122, IFT140, IFT172, IFT20, IFT22, IFT25, IFT27, IFT38, IFT43, IFT46, IFT52, IFT54,
IFT56, IFT57, IFT70A, IFT70B, IFT74, IFT80, IFT81, IFT88, IFTAP, IGBP1, IGDCC3, IGDCC4, IGF1, IGF1R, IGF2, IGF2BP1, IGF2BP2, IGF2BP3, IGF2R, IGFALS, IGFBP1, IGFBP2, IGFBP3, IGFBP4, IGFBP5,
IGFBP6, IGFBP7, IGFBPL1, IGFL2, IGFL4, IGFLR1, IGFN1, IGHD, IGHE, IGHG2, IGHJ1, IGHJ3, IGHJ4, IGHJ5, IGHJ6, IGHMBP2, IGHV3-13, IGHV3OR15-7, IGHV6-1, IGKC, IGKJ5, IGKV1-27, IGKV1-6, IGKV1OR2-108, IGKV2-30,
IGKV2D-40, IGKV3-11, IGKV6-21, IGKV6D-41, IGLJ2, IGLJ3, IGLL1, IGLL5, IGLON5, IGLV1-36, IGLV1-44, IGLV1-47, IGLV1-51, IGLV10-54, IGLV11-55, IGLV2-14, IGLV2-23, IGLV2-33, IGLV2-8, IGLV3-10, IGLV3-12, IGLV3-16, IGLV3-21, IGLV3-22, IGLV3-27,
IGLV3-32, IGLV3-9, IGLV4-60, IGLV4-69, IGLV5-37, IGLV5-45, IGLV6-57, IGLV7-43, IGLV7-46, IGLV9-49, IGSF1, IGSF10, IGSF11, IGSF21, IGSF22, IGSF23, IGSF3, IGSF5, IGSF8, IGSF9, IGSF9B, IHH, IHO1, IK, IKBIP,
IKBKB, IKBKE, IKBKG, IKZF1, IKZF2, IKZF3, IKZF4, IKZF5, IL10RA, IL10RB, IL11, IL11RA, IL12A, IL12B, IL12RB1, IL12RB2, IL13, IL13RA1, IL13RA2, IL15, IL15RA, IL16, IL17B, IL17D, IL17F,
IL17RA, IL17RB, IL17RC, IL17RD, IL17RE, IL17REL, IL18, IL18BP, IL18R1, IL18RAP, IL19, IL1A, IL1B, IL1R1, IL1R2, IL1RAP, IL1RAPL1, IL1RN, IL2, IL20, IL20RA, IL20RB, IL21R, IL22, IL22RA1,
IL22RA2, IL23A, IL23R, IL24, IL27, IL27RA, IL2RB, IL2RG, IL31RA, IL32, IL33, IL33R, IL34, IL36B, IL36R, IL36RN, IL37, IL38, IL3RA, IL4, IL40, IL4I1, IL4R, IL5, IL5RA,
IL6, IL6R, IL6ST, IL7, IL7R, IL9, ILDR1, ILDR2, ILF2, ILF3, ILK, ILKAP, ILRUN, IMMP1L, IMMP2L, IMMT, IMP3, IMP4, IMPA1, IMPA2, IMPACT, IMPDH1, IMPDH2, IMPG1, IMPG2,
INA, INAFM1, INAFM2, INAVA, INCA1, INCENP, INF2, ING1, ING2, ING3, ING4, ING5, INHA, INHBA, INHBB, INHBC, INHBE, INIP, INKA1, INKA2, INMT, INMT-MINDY4, INO80, INO80B, INO80B-WBP1,
INO80C, INO80D, INO80E, INPP1, INPP4A, INPP4B, INPP5A, INPP5B, INPP5D, INPP5E, INPP5F, INPP5J, INPP5K, INPPL1, INS, INS-IGF2, INSC, INSIG1, INSIG2, INSL3, INSL4, INSL6, INSM1, INSM2, INSR,
INSRR, INSYN2A, INSYN2B, INTS1, INTS10, INTS11, INTS12, INTS13, INTS14, INTS15, INTS2, INTS3, INTS4, INTS5, INTS6, INTS6L, INTS7, INTS8, INTS9, INTU, INVS, IP6K1, IP6K2, IP6K3, IPCEF1,
IPMK, IPO11, IPO13, IPO4, IPO5, IPO7, IPO8, IPO9, IPPK, IQANK1, IQCB1, IQCC, IQCE, IQCF1, IQCH, IQCJ, IQCJ-SCHIP1, IQCK, IQCM, IQCN, IQGAP1, IQGAP2, IQGAP3, IQSEC1, IQSEC3,
IQUB, IRAG1, IRAG2, IRAK1, IRAK1BP1, IRAK2, IRAK3, IRAK4, IREB2, IRF1, IRF2, IRF2BP1, IRF2BP2, IRF2BPL, IRF3, IRF4, IRF5, IRF6, IRF7, IRF8, IRF9, IRGC, IRGM, IRGQ, IRS1,
IRS2, IRS4, IRX1, IRX2, IRX2-DT, IRX3, IRX4, IRX5, IRX6, ISCA1, ISCA2, ISCU, ISG15, ISG20, ISG20L2, ISL1, ISL2, ISLR, ISLR2, ISM1, ISM2, ISOC1, ISOC2, IST1, ISX
